Kinase: EPHA5 (EPH receptor A5)
Organism: Homo sapiens
Source: KEA3, prePPI library
Content: binding partners predicted by PrePPI

Interacting proteins (315):
AAK1, ABI1, ABL1, ABL2, ACVR1, ADRB2, AKT1, AKT2, ALK, ANKS3, ANKS4B, ANKS6, APP, AR, ARAF, ARRB2, ATXN1, AXL, BCAR1, BCR, BLK, BMPR1B, BMPR2, BMX, BRAF,
BTK, C19orf47, CAMK1G, CAMK2A, CAMKK2, CBL, CCNB1, CCND1, CCND2, CCND3, CCNE1, CCNG1, CD8A, CDK1, CDK11B, CDK2, CDK4, CDK5, CDK5R1, CDK6, CDK9, CHUK, CNKSR1, CNKSR3, CSF1R,
CSK, CSNK1A1, CSNK1A1L, CSNK1E, CSNK1G3, CSNK2A1, CSNK2A3, CTNNB1, DCLK1, DCLK2, DDR1, DDR2, DDX3X, DGKD, DHH, DIPK1B, DIPK1C, DIPK2A, DYRK3, EFNA1, EFNA2, EFNA3, EFNA4, EFNA5, EFNB2,
EFNB3, EGFR, EP300, EPHA1, EPHA10, EPHA2, EPHA3, EPHA4, EPHA5, EPHA6, EPHA7, EPHA8, EPHB1, EPHB2, EPHB3, EPHB4, EPHB6, EPS8, ERBB2, ERBB3, ERBB4, ERN2, ESR1, F7, FES,
FGFR1, FGFR2, FGFR3, FGFR4, FGR, FLT1, FLT3, FLT4, FN1, FRK, FYN, GRB10, GRB14, GRB2, GRB7, GRK2, GRK4, GRK5, GRK7, GSK3A, GSK3B, GUCY2F, HCK, HIPK2, HIPK4,
HSPA4, IGF1R, IL31RA, INPPL1, INSR, INSRR, IRS1, IRS2, ITGA4, ITGB3, ITK, JAK1, JAK2, JAK3, KALRN, KAZN, KDM6B, KDR, KIT, KSR1, KSR2, LCK, LCP2, LILRB1, LIMK1,
LMTK1, LRRK1, LRRK2, LTK, LYN, MAK, MAP2K7, MAP3K10, MAP3K11, MAP3K14, MAP3K19, MAP3K20, MAP3K3, MAP3K5, MAP3K6, MAP3K7, MAP4K1, MAPK1, MAPK10, MAPK12, MAPK15, MAPK3, MAPK4, MAPK6, MAPK8,
MAPK8IP1, MAPK8IP3, MAPKAPK2, MARK2, MARK3, MAST4, MATK, MET, MINK1, MKNK2, MST1R, MUSK, MYLK3, MYLK4, NCK1, NCK2, NEDD4, NEK4, NEK5, NFE2L3, NFKB1, NKX3-1, NPM1, NPR1, NRBP2,
NTRK1, NTRK2, NTRK3, OTOR, PAK1, PAK2, PAK3, PDGFRA, PDGFRB, PDPK1, PDPK2P, PHC2, PHC3, PHKG1, PHKG2, PIK3R1, PIK3R3, PKM, PKN1, PKN3, PLK1, PLS3, PNCK, POMK, PPFIA1,
PPFIBP1, PPFIBP2, PRKAA1, PRKACA, PRKACB, PRKACG, PRKCA, PRKCB, PRKCD, PRKCE, PRKCQ, PRKCZ, PRKD1, PRKD3, PSKH1, PSKH2, PTEN, PTK2, PTK2B, PTK6, PTK7, PTPN11, PTPRT, PXK, RAF1,
RELA, RET, RIPK1, ROR1, ROR2, ROS1, RPS6KA2, RPS6KA5, RYK, SAMD1, SAMD10, SAMD11, SAMD12, SAMD14, SAMD3, SAMD7, SAMD9, SAMSN1, SARM1, SCML4, SEC23IP, SFN, SH2B2, SHC1, SHC3,
SIK2, SMAD3, SNCA, SOCS1, SOCS3, SPEG, SRC, SRMS, STAT1, STAT3, STAT5B, STK11, STK25, STK3, STKLD1, SUMO2, SYK, TAOK2, TEC, TEK, TGFBR1, TIE1, TNK2, TNKS, TP73,
TRIB3, TSPAN3, TSSK2, TXK, ULK1, ULK2, WNK2, YES1, YWHAB, YWHAE, YWHAG, YWHAQ, YWHAZ, ZAP70, ZEB2
